# ipratropium

Organism: Homo sapiens
Source: Probes & Drugs

Targets (5):
- CHRM1 (cholinergic receptor muscarinic 1): antagonist; biochemical pActivity 8.62; cellular pActivity 8.39
- CHRM2 (cholinergic receptor muscarinic 2): antagonist; biochemical pActivity 8.98
- CHRM3 (cholinergic receptor muscarinic 3): antagonist; biochemical pActivity 8.93; drug target
- CHRM4 (cholinergic receptor muscarinic 4): biochemical pActivity 8.89
- CHRM5 (cholinergic receptor muscarinic 5): biochemical pActivity 8.52
